Relations of Homo sapiens FASTKD5 in MSigDB transcription factor motif sets, through Pathway Commons

FASTKD5 has its expression controlled by ELF2; ELK1.